Cell type: Central memory CD8+ T cell, Spleen, Melanoma
Species: Mus musculus
Database: CellMarker 2.0
Cell Ontology: CL:0000907
Papers: Conditional Deletion of Pdcd1 Identifies the Cell-Intrinsic Action of PD-1 on Functional CD8 T Cell Subsets for Antitumor Efficacy. Frontiers in immunology 2021 (PMID 34912335)
Tissue: Spleen
Condition: Melanoma

Marker genes (4):
- NKG2ACE: experiment (PMID 34912335)
- Ikzf2 (IKAROS family zinc finger 2): reported as Helios; experiment (PMID 34912335)
- Cd69 (CD69 antigen): experiment (PMID 34912335)
- Cd8a (CD8 subunit alpha): experiment (PMID 34912335)
